transcription corepressor activity
Arabidopsis thaliana, Gene Ontology annotations

A transcription coregulator activity that represses or decreases the transcription of specific gene sets via binding to a DNA-binding transcription factor at a specific genomic locus, either on its own or as part of a complex. Corepressors often act by altering chromatin structure and modifications. For example, one class of transcription corepressors modifies chromatin structure through covalent modification of histones. A second class remodels the conformation of chromatin in an ATP-dependent fashion. A third class modulates interactions of DNA-bound DNA-binding transcription factors with other transcription coregulators.

Identifier: GO:0003714
Synonyms: transcription co-repressor activity
Parent terms: is a transcription coregulator activity
Aspect: molecular function
Evidence codes: IBA biological aspect of ancestor; IDA direct assay; IEA electronic annotation; IMP mutant phenotype

Genes annotated directly (6):
- AL5 (alfin-like 5): enables, IDA PMID:25619813
- AT3G22275 (jasmonate ZIM-domain protein): enables, IMP PMID:25846245
- AT5G37380 (Chaperone DnaJ-domain superfamily protein): enables, IMP PMID:34083448
- SEU (SEUSS transcriptional co-regulator): enables, IDA PMID:15277686
- WHY1 (ssDNA-binding transcriptional regulator): enables, IDA PMID:35510566
- WSIP2 (WUS-interacting protein 2): enables, IDA PMID:25035403; IBA

Genes annotated directly: enables, IEA (22):
AT1G24230 AT1G27270 AT5G35610 AT5G15025 AT3G03570 AT4G40050 AT1G70030 AT1G27250 AT1G05380 AT1G10250 HSBP LUH AT1G27220 AT1G24200 AT5G15040 AT1G24210 AT5G15030 AT1G23810 AT1G27260 AT1G27280 AN AT1G24250

Genes annotated directly: enables, IBA (10):
- AT1G09040 (arginine-glutamic acid dipeptide repeat protein)
- AT1G19330 (histone deacetylase complex subunit)
- AT1G55050 (uncharacterized protein)
- AT2G25420 (transducin family protein / WD-40 repeat family protein)
- AT2G47210 (myb-like transcription factor family protein)
- AT3G24093 (Paired amphipathic helix (PAH2) superfamily protein)
- AT4G32820 (Tetratricopeptide repeat (TPR)-like superfamily protein)
- SRT1 (sirtuin 1)
- TPL (Transducin family protein / WD-40 repeat family protein)
- TPR1

Genes annotated directly: enables, IEA; IBA (16):
SNL1 AT3G28870 AT5G58610 SAP18 SNL2 AT1G27240 AT3G24260 AT1G24220 HOS15 SNL5 SNL3 AT5G63900 SNL4 SNL6 AT5G36670 AT4G19190
